# Lipoblastoma

Organism: Rattus norvegicus
Source: Rat Genome Database disease ontology annotations
Evidence codes: ISO sequence orthology

Benign tumors of fatty tissues found in infancy and childhood. It is associated chromosomal aberrations that result in activation of an oncogene on chromosome band 8q12.

Genes annotated directly (1):
- Plag1 (PLAG1 zinc finger): ISO from CTD PMID:16308870

Identifier: DOID:9006311
Synonyms: Lipoblastomas; Lipoblastomatoses; Lipoblastomatosis
Parent terms: is a lipoma
